# Cemip

Organism: Mus musculus
Source: miEAA, miRTarBase mature

microRNAs (9):
mmu-miR-3069-5p mmu-miR-34a-5p mmu-miR-34b-5p mmu-miR-34c-5p mmu-miR-449a-5p mmu-miR-449b mmu-miR-449c-5p mmu-miR-743a-3p mmu-miR-743b-3p
